Organism: Mus musculus
Source: Mouse Genome Informatics, Mammalian Phenotype annotations of single-gene genotypes

Genes whose perturbation gives this phenotype (6):
- Fut7 (fucosyltransferase 7): Fut7<tm1Jbl>/Fut7<tm1Jbl> PMID:8752218
- Icam1 (intercellular adhesion molecule 1): Icam1<tm1Bay>/Icam1<tm1Bay> PMID:9636189; Icam1<tm1Alb>/Icam1<tm1Alb> PMID:14634125; Icam1<tm1Bay>/Icam1<tm1Bay> PMID:8551244
- Itgal (integrin alpha L): Itgal<tm1Bll>/Itgal<tm1Bll> PMID:14634125
- Selp (selectin, platelet): Selp<tm1Bay>/Selp<tm1Bay> PMID:8551244
- St3gal4 (ST3 beta-galactoside alpha-2,3-sialyltransferase 4): St3gal4<tm1.1Jxm>/St3gal4<tm1.1Jxm> PMID:17111351
- Vim (vimentin): Vim<tm1Cba>/Vim<tm1Cba> PMID:16429129

Further genes annotated to more specific terms (27):
Edil3, Cd44, Ccr2, F3, Arhgap25, Itgam, Fut4, Galnt1, Slc35c1, Nos1, Itgb7, Glg1, Sell, Cd82, Adam17, Bmal1, Sele, Fas, Gcnt1, Aoc3, Adora2b, F2rl1, Selplg, Chst4, Nos3,
B4gat1, St3gal6

Phenotype: abnormal leukocyte tethering or rolling
anomaly in the transient adhesive interactions between leukocytes and endothelial cells lining blood vessels mediated primarily by selectins and which are typically the first step in cellular extravasation
Identifier: MP:0003627
Synonyms: abnormal leucocyte tethering; abnormal leucocyte tethering or rolling; abnormal leukocyte tethering
Parent terms: is a abnormal leukocyte adhesion; is a abnormal cellular extravasation
Child terms with annotated genes: impaired leukocyte tethering or rolling (20); enhanced leukocyte tethering or rolling (9)
